combined oxidative phosphorylation deficiency 57
Caenorhabditis elegans, Alliance of Genome Resources disease annotations

A combined oxidative phosphorylation deficiency that has material basis in compound heterozygous or homozygous mutation in the CRLS1 gene on chromosome 20p12.

Identifier: DOID:0070430
Synonyms: COXPD57
Parent terms: is a autosomal recessive disease; is a combined oxidative phosphorylation deficiency
Evidence codes: IEA electronic annotation

Associated genes (1):
- crls-1 (Cardiolipin synthase (CMP-forming)): implicated via orthology, IEA based on CRLS1 (Hsa)
